# cfa-miR-122

Organism: Canis lupus familiaris
Source: miRDB v6.0
Method: targets predicted by MirTarget, scored from 50 to 100; a score above 80 is most likely real

Predicted targets, score 80 to 90 (28):
- NIPAL4 (NIPA like domain containing 4)
- FUT8 (fucosyltransferase 8)
- LUZP1 (leucine zipper protein 1)
- DLG2 (discs large MAGUK scaffold protein 2)
- UGT8 (UDP glycosyltransferase 8)
- ANKRD34C (ankyrin repeat domain 34C)
- CLIC4 (chloride intracellular channel 4)
- EEIG1 (estrogen-induced osteoclastogenesis regulator 1)
- TRIAP1 (TP53 regulated inhibitor of apoptosis 1)
- P4HA1 (prolyl 4-hydroxylase subunit alpha 1)
- BRPF1 (bromodomain and PHD finger containing 1)
- EDC3 (enhancer of mRNA decapping 3)
- FLNB (filamin B)
- TMEM14A (transmembrane protein 14A)
- PPIP5K1 (diphosphoinositol pentakisphosphate kinase 1)
- ZDHHC7 (zinc finger DHHC-type palmitoyltransferase 7)
- ADGRB2 (adhesion G protein-coupled receptor B2)
- LAMC1 (laminin subunit gamma 1)
- HNRNPU (heterogeneous nuclear ribonucleoprotein U)
- FUNDC2 (FUN14 domain containing 2)
- ZNF473 (zinc finger protein 473)
- SLC2A3 (solute carrier family 2 member 3)
- RABL6 (RAB, member RAS oncogene family like 6)
- C5H11orf52 (chromosome 5 C11orf52 homolog)
- CCNG1 (cyclin G1)
- SUPT20H (SPT20 homolog, SAGA complex component)
- SLCO5A1 (solute carrier organic anion transporter family member 5A1)
- CLIC5 (chloride intracellular channel 5)

Predicted targets, score 90 to 100 (11):
- BATF2 (basic leucine zipper ATF-like transcription factor 2)
- CA10 (carbonic anhydrase 10)
- CPEB1 (cytoplasmic polyadenylation element binding protein 1)
- GYS1 (glycogen synthase 1)
- LOC488316 (zinc finger protein 501-like)
- MERTK (MER proto-oncogene, tyrosine kinase)
- NICN1 (nicolin 1, tubulin polyglutamylase complex subunit)
- NRDC (nardilysin convertase)
- PIP4K2A (phosphatidylinositol-5-phosphate 4-kinase type 2 alpha)
- PPP2R3C (protein phosphatase 2 regulatory subunit B''gamma)
- PRELP (proline and arginine rich end leucine rich repeat protein)

Transcript models since retired from RefSeq, score 80 or more (72):
XM_003432964, XM_014119512, XM_014122526, XM_005623191, XM_005634275, XM_014109403, XM_005621835, XM_005638349, XM_005618389, XM_014114775, XM_014108419, XM_014115655, XM_005623192, XM_005623196, XM_014107585, XM_005638342, XM_005633418, XM_014110669, XM_014122527, XM_005623190, XM_014115654, XM_014110672, XM_005633420, XM_005633419, XM_005633416,
XM_532355, XM_005641407, XM_005623188, XM_005621830, XM_014107586, XM_014114778, XM_005633423, XM_014115679, XM_014121205, XM_005638348, XM_844324, XM_547247, XM_005636809, XM_005636808, XM_005619233, XM_005638345, XM_014118622, XM_005623193, XM_005621834, XM_547336, XM_005638350, XM_014114774, XM_005638346, XM_005631499, XM_014112459,
XM_014122532, XM_014122535, XM_014114899, XM_014120495, XM_014110671, XM_014112455, XM_014114776, XM_014122534, XM_535450, XM_005623186, XM_005623195, XM_005638347, XM_005633422, XM_547055, XM_005638341, XM_005623187, XM_005633417, XM_005618387, XM_014114777, XM_005638344, XM_014110675, XM_014115656
